# ADNP2 (ADNP homeobox 2)

Organism: Homo sapiens
Source: ChEA3 tissue library, lymphatic
Content: genes co-expressed with the factor in samples of this tissue

Co-expressed genes (300):
STT3B, BTBD1, CUL4A, NAA30, AKR7A2P1, TMEM181, RNF139, JOSD1, MBTPS1, USP25, DGKH, ATP11B, RANBP2, ANAPC1, ANKIB1, RNF11, DLG1, RBM15B, ANKRD28, FHIP2A, FBXL3, TMED7, PIGN, ZFYVE9, CCNG1,
NOP9, STK38L, SLC71A1, NECTIN3, FAR1, HSPA13, SLK, PAQR3, KIF5B, AHCTF1, TWF1, USP22, DDX21, PURB, EIF2A, NUDT4B, NUDT4P2, ZFP91, TMX2P1, RB1CC1, GALNT10, DOCK9, SAP30, BPNT2, SELENOI,
ARL5B, SOCS4, TNKS2, BLMH, NEK7, RAP2A, EIF4B, SLC4A7, CDK17, MIB1, FAM199X, YTHDC2, CLCN3, TMTC3, RP11-693N9.2, TBC1D4, QRICH2, LRIG1, BMS1P10, CLASP2, EIF4A3, ANKRD61, KIDINS220, ITPRID2, USP32P2,
UBP1, STARD7, EEF2, RYK, KCTD20, SLC16A1, OPA1, NUDT21, TBCEL, EEF1A1, ECPAS, MYH10, MCL1, ZNF354C, PRKAR2A, YES1, MCMBP, SNTB2, KLHL9, MTMR6, APBA2, VPS54, BTBD6, ARL5A, CAND1,
STX3, USP13, AGPS, RNF103-CHMP3, SLC26A5, EPS15, GALNT1, WDR43, SNX12, CCDC71L, ZHX1, TLL1, TRUB1, TMOD2, TANC1, TJP1, DESI2, CFAP97, KIF3B, ZYG11B, AFG3L2, ASXL1, GPR143, ARMCX5, ADD3,
SENP3, SHROOM2, XPNPEP1, GSPT1, TMEM183A, EDEM3, PTAR1, TGFBRAP1, DHX40, BMPR2, EXOC5, LRCH2, ETF1, SLC9D1, PCNX4, GTF3C1, MID2, UBR3, WDR35, TRIM35, SRGAP2D, NAP1L2, MED21, FKTN, BTBD8,
KCTD9, PCDHGA2, B4GALT6, ABHD17B, TSPAN5, OSBP, AC000078.5, TOPORS, PTCH1, SECISBP2L, TNPO1, ULBP2, ZBTB38, FNBP1L, DHX15, PI4K2B, SENP3-EIF4A1, LGR6, PANK3, THAP12, MYO5A, FBXO3, OSBPL5, AFAP1, WWC2,
AGL, CASTOR2, SLC38A2, IL6ST, NUFIP2, MSANTD3, LRP6, RTL6, RASA1, ARFGEF1, UBC, PDE8A, PTPDC1, HNRNPLL, DCTN4, FZD9, HIRA, MID1, CYP51A1P3, ZFYVE16, PDP1, IPO7, FBXO33, XPO4, DNAJB4,
PRKAA1, SLC2A12, LANCL1, DLAT, MOV10L1, PAFAH1B2, RAB5A, LAMA4, FEZ1, COPB1, CLTC, TMEFF1, SMAD4, PELI2, ARL15, KBTBD11, PIP4K2B, TFPI, DNM1L, C22orf23, LIPT2, ULBP3, SEC23A, ABCE1, ALYREF,
APPBP2, PPP6R3, ATP9A, RGCC, ZMYND11, CNOT11, SPTAN1, HAUS6, ICMT, LRRC1, ARHGAP29, TEX2, ISY1-RAB43, SLFN11, RP11-152F13.13, HEATR1, SPCS3, TWSG1, TXNRD3, LIN7C, SACS, SPHK1, COPG2, TEKTIP1, TAF5L,
DNAJB6, OPN1SW, KIF1B, CFAP58, AGTPBP1, AC003080.4, PTGFRN, INVS, RP11-779O18.2, ATXN1L, CNN3, NPHP3, DDX3X, AC125232.1, ANO6, GCOM1, PPFIBP1, FZD6, CCDC110, FLNB, WWP1, LAMC1, CAMSAP2, TMEM65, VGLL4,
KMT5A, RBM27, SYNCRIP, TULP2, BEX3, RASGRF2, NUP98, TFAM, SMYD2, RGS9BP, EOGT, UBQLN1, ARRDC3, GNAO1, ARMC1, B3GLCT, URI1, IBTK, MAP4K5, RIPK1, CTNNB1, C5orf24, ITGAV, TOMM20, EIF4H
